Organism: Gallus gallus
Source: Gene Ontology annotations
Aspect: biological process
Evidence codes: IEA electronic annotation

Genes annotated directly: involved in, IEA (7):
PPFIA1, PPFIBP1, EZR, KANK1, PAFAH1B1, KIF21A, DLG1

GO term: cortical microtubule organization
A process that is carried out at the cellular level which results in the assembly, arrangement of constituent parts, or disassembly of structures formed of microtubules and associated proteins in the cell cortex, i.e. just beneath the plasma membrane of a cell.
Identifier: GO:0043622
Synonyms: cortical microtubule cytoskeleton organization; cortical microtubule organisation
Parent terms: is a cortical cytoskeleton organization; is a cytoplasmic microtubule organization
